# hypotonia

Organism: Mus musculus (genes given as human orthologs)
Source: Harmonizome dataset MPO Gene-Phenotype Associations
Set type: phenotype
Association: gene-phenotype associations from phenotyping studies of knockout mice
Measurement: association by various assays depending on phenotype

Muscular hypotonia is an abnormally low muscle tone (the amount of tension or resistance to movement in a muscle), often involving reduced muscle strength. Hypotonia is characterized by a diminished resistance to passive stretching. (Human Phenotype Ontology, HP_0001252)

Genes (17):
- SLC6A9 (solute carrier family 6 member 9)
- PTGS1 (prostaglandin-endoperoxide synthase 1)
- OLIG2 (oligodendrocyte transcription factor 2)
- SLC18A3 (solute carrier family 18 member A3)
- NDUFS4 (NADH:ubiquinone oxidoreductase subunit S4)
- PEX13 (peroxisomal biogenesis factor 13)
- PLOD1 (procollagen-lysine,2-oxoglutarate 5-dioxygenase 1)
- HTR2C (5-hydroxytryptamine receptor 2C)
- SOD2 (superoxide dismutase 2)
- CHAT (choline O-acetyltransferase)
- KCNJ6 (potassium inwardly rectifying channel subfamily J member 6)
- VAPB (VAMP associated protein B and C)
- GATM (glycine amidinotransferase)
- NDN (necdin, MAGE family member)
- ZIC1 (Zic family zinc finger 1)
- BTD (biotinidase)
- SLC7A7 (solute carrier family 7 member 7)

Link: http://www.informatics.jax.org/searches/Phat.cgi?id=MP:0004144
